GO term: mitochondrial ATP-gated potassium channel complex
Species: Bos taurus
Database: Gene Ontology annotations
Description: A protein-containing complex that is capable of the ATP-dependent diffusion of a potassium ion across the mitochondrial inner membrane.
Identifier: GO:0062157
Parent terms: is a potassium channel complex
Aspect: cellular component
Evidence codes: IEA electronic annotation; ISS sequence or structural similarity

Genes annotated directly (2):
- ABCB8 (ATP binding cassette subfamily B member 8): part of, IEA
- CCDC51 (coiled-coil domain containing 51): part of, ISS; IEA
